Organism: Saccharomyces cerevisiae S288C
Source: Gene Ontology annotations
Aspect: biological process
Evidence codes: IDA direct assay; IEA electronic annotation; IMP mutant phenotype

Genes annotated directly (8):
- SRB2 (Srb2p): involved in, IMP PMID:18604275
- TTI2 (Tti2p): involved in, IMP PMID:27172216
- SNO4 (glutathione-independent methylglyoxalase family protein): involved in, IMP PMID:24706893; IEA
- HSP33 (glutathione-independent methylglyoxalase family protein): involved in, IMP PMID:24706893; IEA
- HSP32 (glutathione-independent methylglyoxalase family protein): involved in, IMP PMID:24706893; IEA
- GCN4 (amino acid starvation-responsive transcription factor GCN4): involved in, IMP PMID:21183953
- FPT1 (chromatin-associated RNAPIII regulator FPT1): involved in, IDA PMID:37995691
- HSP31 (glutathione-independent methylglyoxalase): involved in, IMP PMID:24706893; IEA

Further genes annotated to more specific terms (159):
AFT1, AFT2, AMS1, ARL1, ASP3-1, ASP3-2, ASP3-3, ASP3-4, ATG1, ATG11, ATG13, ATG14, ATG17, ATG29, ATG39, ATG40, ATG41, ATG42, ATG45, ATG5, ATG7, ATG8, BCY1, BET3, BFR1,
CBF1, CCL1, CLA4, CPR1, CUE5, DAL80, DCS1, DCS2, DDR2, DHH1, DPL1, ECM21, EDC3, ELM1, ENA1, ERT1, FET3, FET5, GAL1, GAL3, GAL4, GAL80, GAT4, GCN1, GCN2,
GCN20, GIR2, GMC1, GRH1, GSM1, GTR1, GTR2, GZF3, HOS2, HOS4, HST1, IML1, KIN28, KOG1, LSM4, LSO2, MGA2, MIP1, MSN2, MSN4, MTC5, MTL1, NPP1, NPR2, NPR3,
NRS1, OPI1, PAT1, PBP1, PHM8, PHO4, PHO5, PHO81, PIK1, PKC1, PPN2, PRC1, PSR1, PSR2, PUB1, PUF3, RAS2, RBG1, RBG2, REG1, RIM15, RIM4, RPD3, RPS10A, RPS10B,
RTS3, SAK1, SDS23, SDS24, SEH1, SET3, SIF2, SIP2, SIP5, SIS1, SKM1, SNF1, SNF12, SNF2, SNF4, SNF5, SNT1, SRB8, SSA2, SSB2, SSN8, STE20, STT4, SUT1, SUT2,
SWI1, TAG1, TAX4, TEF1, TEF2, TIF4631, TIF4632, TMT1, TOR1, TOR2, TOS3, TPS2, UME6, VHR1, VPS13, VPS15, VPS27, VPS30, VPS34, VPS38, VPS41, WHI2, XBP1, XRN1, YDJ1,
YGR130C, YIH1, YKR075C, YOR062C, YPF1, YPT6, YVH1, ZAP1, ZNG1

GO term: cellular response to nutrient levels
Any process that results in a change in state or activity of a cell (in terms of movement, secretion, enzyme production, gene expression, etc.) as a result of a stimulus reflecting the presence, absence, or concentration of nutrients.
Identifier: GO:0031669
Parent terms: is a response to nutrient levels; is a cellular response to stimulus
Child terms with annotated genes: cellular response to starvation (149); cellular response to nutrient (14); cellular response to nitrogen levels (51)
